Disease: intellectual disability and myopathy syndrome
Species: Xenopus tropicalis
Database: Alliance of Genome Resources disease annotations
Description: A syndrome characterized by global developmental delay with mildly impaired intellectual development, hypotonia, muscle weakness and fatigue, and abnormalities in brain white matter that has material basis in homozygous or compound heterozygous mutation in the ABCC9 gene on chromosome 12p12.
Identifier: DOID:0070600
Synonyms: ABCC9-related intellectual disability and myopathy; AIMS; IDMYS
Parent terms: is a intellectual disability; is a syndrome; is a Leukoencephalopathies; is a Muscle Hypotonia
Evidence codes: IEA electronic annotation

Associated genes (1):
- abcc9 (ATP binding cassette subfamily C member 9): implicated via orthology, IEA based on ABCC9 (Hsa)
